Organism: Saccharomyces cerevisiae S288C
Source: Gene Ontology annotations
Aspect: biological process
Evidence codes: IBA biological aspect of ancestor; IDA direct assay

Genes annotated directly (4):
- CDH1 (Cdh1p): involved in, IDA PMID:18172166
- YET1 (Yet1p): involved in, IBA
- YET2 (Yet2p): involved in, IBA
- YET3 (Yet3p): involved in, IBA

Further genes annotated to more specific terms (5):
- AMA1 (Ama1p)
- CDC20 (ubiquitin-protein transferase activating protein CDC20)
- RPN10 (proteasome regulatory particle base subunit RPN10)
- RSP5 (NEDD4 family E3 ubiquitin-protein ligase)
- RPN11 (proteasome regulatory particle lid subunit RPN11)

GO term: positive regulation of ubiquitin-dependent protein catabolic process
Any process that activates or increases the frequency, rate or extent of ubiquitin-dependent protein catabolic process.
Identifier: GO:2000060
Parent terms: is a positive regulation of protein catabolic process; is a regulation of ubiquitin-dependent protein catabolic process
Regulates: positively regulates ubiquitin-dependent protein catabolic process
Child terms with annotated genes: positive regulation of proteasomal ubiquitin-dependent protein catabolic process (6)
